Organism: Homo sapiens
Source: Harmonizome dataset CCLE Cell Line Gene CNV Profiles
Set type: cell line
Association: gene-cell line associations by copy number variation of gene across cell lines
Measurement: copy number variation by microarray

High copy number (14):
PIEZO2 KCTD11 TMEM95 AKAP14 TMEM132D CNTN6 SPZ1 ADARB2 OCM2 PRSS46P LOC439994 CCDC88A PRSS45P WDR36

Low copy number (19):
ACTG1 FSCN2 MED12L HIBADH MTHFD2L SNRPN GRIK4 LINC00307 CLDN8 KRTAP24-1 KRTAP25-1 NLRC3 EPHA3 HSPB7 KALRN SEMA6D CLCNKA TVP23C-CDRT4 VAV2

Gene set: OELE
cell line derived from ovary (Cancer Cell Line Encyclopedia)
